Organism: Homo sapiens
Source: ChEA3 tissue library, colon
Content: genes co-expressed with the factor in samples of this tissue

Co-expressed genes (300):
RP11-242C24.2, RP11-147I11.1, CBX3P8, BTF3P15, ATP6V0E1P2, RPL23AP12, AP000361.2, GAPDHP32, TRAV13-2, RP11-452K20.1, RPL35AP, RPL21P41, AMD1P1, AL121578.5, RP11-25I15.1, RPS26P43, RP11-259P15.4, RPL10AP5, KB-1517D11.2, UBE2NP1, RP11-569A2.2, RAB1C, RPS15AP3, RPSAP40, RPL30P3,
UBBP3, TPT1P8, RP11-306I1.1, RPL36P18, SLC25A6P1, RPL23AP95, HMGB1P42, RARRES2P7, TXNP3, RP11-64C12.9, IGKV2D-38, RP11-643N23.2, KCTD9P2, COXFA4P2, RP11-485C11.1, RP11-554D15.2, RP11-158O16.1, RP11-441A11.1, RP11-415D17.1, IGHV3-37, AC104843.4, BCAS2P3, EI24P1, RPS8P6, GS1-590J6.2,
SEPHS1P7, PROKR1, NT5C1B-RDH14, CNN3P1, RP1-15D7.1, KCNQ3, VTA1P2, CDC42P5, PRELID1P2, GK2, RPLP0P11, CDK5P1, RP11-416L21.1, CTD-2651C21.3, RP11-341D18.2, RPL30P5, HNRNPA1P69, RPL17P49, RPS10P20, AC104306.1, RP11-275I14.2, RP11-359H18.2, RP11-429H5.1, EEF1B2P4, PRSS3P5,
PGAM1P2, RP11-215D10.1, RP11-432F4.2, SEPHS1P4, HMGB1P27, RP11-4K3__A.3, RP11-558O12.1, RP11-449L13.2, AC055733.1, RP11-1212A22.7, RPSAP74, RPS26P13, RPS26P52, ZNF433, CTD-2325K12.1, RP11-413E6.11, AC068831.17, RP11-157D18.2, RP11-676M6.1, CHCHD2P11, NAP1L4P3, MKI67P1, RP11-478B9.3, RP5-827C21.1, RP11-304F15.5,
RP11-280O24.3, RRM2P3, VPS26AP1, RP4-604A21.1, RPL36AP43, RP11-11M20.2, KCTD9P5, AQP7P1, SNX19P3, KB-1562D12.3, OR52P1, AC003080.4, ZNF725P, NUTF2P2, RP11-925D8.1, PTGES3P2, IGKV1OR1-1, RPL19P1, RP11-33A14.3, SUPT20HL1, RP11-58A11.2, RP11-501C14.9, SDHCP2, KLF7P1, RP11-307L3.2,
RNFT1P3, CCT7P2, ABC13-47656900H15.1, IGKV1OR2-118, IMMTP1, RP11-692C23.1, AC094019.4, RP3-340B19.2, CTD-2518G19.1, TIMM8AP1, CLCNKB, RPL12P21, RPL7AP25, RP11-198M15.1, NHP2P1, AC090804.1, EIF4A1P7, RP11-319C21.1, RPL7AP26, CTB-134H23.2, AC073063.10, PRKAR1AP1, RP11-479O9.3, IGHV3-52, AC019097.7,
RP11-747H12.5, FP325317.1, RPL12P10, RP13-444K19.1, BTF3P9, GS1-531I17.3, RPL35P2, RP5-837J1.1, RP11-318I4.2, TPT1P12, FTOP1, RP3-334F4.2, CXADRP3, CTC-431G16.3, RP11-321A17.3, CTD-2049O17.1, RP11-147K6.2, RP11-438P9.2, VDAC2P1, CTA-268H5.9, CTD-2514C3.1, HMGB1P29, RP5-1118D24.2, NMD3P1, RP11-373E16.1,
AC015977.5, YIPF7, PDHA2, RPL21P107, PPIAP10, GAPDHP41, RPSAP42, RP11-307F22.2, PHB1P11, RPS20P2, RP11-244N20.7, RP1-95L4.3, CLCNKA, SLC25A38P1, AC007163.1, CCER2, SKA2P1, HNRNPA1P27, ASIC2, RP1-13D10.5, HNRNPA1P42, RPL17P41, MTX1LP, RPSAP29, RPL21P24,
RP11-215P8.1, GARIN2, RP3-336K20__B.2, ATP5F1AP1, RP11-144C15.1, RPS3AP41, RP11-959F10.5, RPS20P10, CTD-2102P23.1, HNRNPA1P5, RP11-603J24.7, AC025750.5, AC007906.1, RP11-244J10.1, RP11-511B7.1, RPL21P4, OSTF1P1, GLRXP3, AC005740.4, RP1-263J7.2, RPL12P32, RPL34P31, RP11-170N16.1, USP9YP3, RP11-463O9.1,
RP11-807H22.6, RPL34P6, RPL34P23, RP11-83M16.3, SPACA3, RPL7P38, RPL7AP4, PCDHB6, RP11-297B17.2, NT5C1B, TAC3, RP11-84H6.1, TRIM62, RP1-292B18.1, RP11-732A19.1, RPL15P21, RPL13AP17, RPL27AP8, CALM2P3, RP11-389O22.5, RPL18AP15, ADAM5, BTF3P4, RPL9P3, RP11-681N23.1,
UQCRBP1, HNRNPCL2, ADAM1B, H3P36, TPT1P13, SEPTIN7P1, CYP3A7-CYP3A51P, EFHD1, RP11-401N16.2, ZPBP2, RPS15P9, RP11-812E19.14, RPSAP2, RP11-435P24.2, RP11-91A18.1, RP11-369K16.1, RPL35P4, RPS3AP9, MESTP3, TSACC, RP11-216M21.9, TXNP1, RPL21P104, RP11-1G11.2, MYLKP1,
ATP13A4, CTD-2325A15.3, RP11-216N21.1, RPS4XP21, RP4-580O19.2, CBX3P5, ARL5C, RPS27P23, VDAC1P1, RP11-12A20.4, RPL19P18, RP11-956J14.2, DNAJA1P1, CORO7-PAM16, TRAPPC2B, MTATP6P3, ZCWPW2, GAPDHP25, KRT18P42, PABPC1P1, RPL7AP31, RPS7P12, RPL21P1, RPL7P41, BCAS2P1

Transcription factor: ZIK1 (zinc finger protein interacting with K protein 1)
